DPY19L4 (Homo sapiens): relations recorded in curated interaction databases

DPY19L4 interacts with ADGRG5 (BioGRID) [PMID 33961781]; C15orf32 (BioGRID) [PMID 33961781]; CANX (BioGRID) [PMID 35271311]; CCDC47 (BioGRID) [PMID 35271311]; CHRNA10 (BioGRID) [PMID 33961781]; CHRNA4 (BioGRID) [PMID 33961781]; CHRNB2 (BioGRID) [PMID 33961781]; CHRNB4 (BioGRID) [PMID 33961781]; CHRND (IntAct/BioGRID) [PMID 28514442, 33961781]; CLGN (BioGRID) [PMID 33961781]; CUL4B (IntAct/BioGRID) [PMID 21145461]; CUL5 (IntAct/BioGRID) [PMID 21145461]; CYB5D2 (BioGRID) [PMID 33961781]; DPM2 (BioGRID) [PMID 33961781]; ELAVL1 (BioGRID) [PMID 19322201]; GP9 (BioGRID) [PMID 33961781]; HPN (BioGRID) [PMID 33961781]; HTR2C (IntAct/BioGRID) [PMID 28514442, 33961781]; HTR3A (IntAct/BioGRID) [PMID 28514442, 33961781]; KLRC3 (BioGRID) [PMID 33961781]; MCOLN3 (IntAct/BioGRID) [PMID 26186194, 28514442, 33961781]; NAT8B (BioGRID) [PMID 33961781]; NXF1 (BioGRID) [PMID 22658674]; OR10H2 (BioGRID) [PMID 33961781]; OR2G6 (BioGRID) [PMID 33961781].
DPY19L4 interacts with OR4N2 (BioGRID) [PMID 33961781]; PNLDC1 (IntAct/BioGRID) [PMID 28514442, 33961781]; RIGI (BioGRID) [PMID 32513696]; RPRM (BioGRID) [PMID 33961781]; SCN4A (BioGRID) [PMID 33961781]; SLC10A7 (IntAct/BioGRID) [PMID 28514442, 33961781]; SLC17A2 (IntAct/BioGRID) [PMID 28514442, 33961781]; SLC22A15 (BioGRID) [PMID 33961781]; ST14 (BioGRID) [PMID 33961781]; TGOLN2 (BioGRID) [PMID 35696571]; TM2D1 (BioGRID) [PMID 33961781]; TMPRSS12 (IntAct/BioGRID) [PMID 28514442, 33961781]; TSPAN15 (BioGRID) [PMID 33961781]; TTYH1 (BioGRID) [PMID 33961781]; UPK1A (IntAct/BioGRID) [PMID 28514442]; VNN2 (IntAct/BioGRID) [PMID 28514442, 33961781]; ZACN (IntAct/BioGRID) [PMID 26186194, 28514442, 33961781].